# AP1S3

Organism: Homo sapiens
Source: miEAA, NPInter mature

microRNAs (29):
hsa-miR-1258, hsa-miR-15a-3p, hsa-miR-195-3p, hsa-miR-361-3p, hsa-miR-7-2-3p, hsa-miR-1297, hsa-miR-654-3p, hsa-miR-513c-5p, hsa-miR-600, hsa-miR-302b-3p, hsa-miR-492, hsa-miR-2115-3p, hsa-miR-4291, hsa-miR-924, hsa-miR-16-1-3p, hsa-miR-545-3p, hsa-miR-424-3p, hsa-miR-26a-2-3p, hsa-miR-1208, hsa-miR-512-3p, hsa-miR-631, hsa-miR-4294, hsa-miR-374a-3p, hsa-miR-1183, hsa-miR-15b-3p,
hsa-miR-26b-3p, hsa-miR-497-3p, hsa-miR-3129-5p, hsa-miR-335-3p
